MYC (MYC proto-oncogene, bHLH transcription factor)
Homo sapiens, ChEA3 tissue library, prostate

Content: genes co-expressed with the factor in samples of this tissue

Co-expressed genes (300):
GART, TRAP1, MYBBP1A, ALKBH2, NOLC1, WNT10B, PRMT5, POLR1B, IPO7, DDX31, YARS2, PUS7, NAT10, LAD1, RUVBL1, PDCD11, IPPK, AHCY, PTGES2, PKP3, GEMIN5, QSOX2, AHSA1, TWNK, PGAM5,
BOP1, TSR1, CLUH, COPS3, NOP2, PDSS1, EPOP, LETM1, SINHCAF, CSTF2, ENTR1, C1QBP, NOP16, PES1, VDAC1, NPM3, PRELID3B, POLE3, DDX21, SAPCD2, KATNB1, SACK1H, CKMT1A, EIF3M, HNRNPF,
NKRF, NOP14, TSFM, KARS1, NHP2, SIGMAR1, IPO4, UBL4A, IMMT, TCP1, DDX49, ARMC6, FARSA, DLAT, FASTKD4, PFKM, ESRRA, POLR1E, PPAN, AIMP2, NUP205, SET, ENOPH1, FAM216A, EIF4A1,
EIF3D, ANKRD13B, INTS13, POLD2, CKMT1B, DNAJA3, GTPBP4, HNRNPL, GRPEL1, TTLL12, REXO4, DNAAF5, RUVBL2, TRMT10C, ABCF2, PRICKLE3, MRPL45, DDX28, UBE2T, SLC25A15, PNPO, DHX33, WDR43, RPS5, PLAA,
UMPS, NR2F6, STIP1, NUDCD1, DIAPH1, ZMYND19, TTI1, MAK16, TOMM22, RP11-216L13.21, CCT2, LMNB1, SRPK1, MRPS35, MRPS2, BZW2, CLPB, WDR5, RACK1, MCTS2, THOC3, IARS1, CKAP5, PPAT, MCM7,
PHB2, PA2G4, EIF4EBP1, F12, UTP18, ALYREF, ATP5MF-PTCD1, RPL4, CYC1, RPL19, TBL3, LARP1, EIF3B, XPOT, MID1IP1, RRP9, MRPL17, BRME1, NDUFB10, MARS2, SFXN1, HSPA9, PRR7, RAD23B, RP11-423H2.1,
CPNE7, PEX5, IPO5, NPM1, EBP, ALDH18A1, FBXW9, DPM1, MCM2, APEX2, CDC23, CLPP, PNP, PAICS, CCT6A, YWHAG, ABCB7, ST6GALNAC4, YBX1, PMPCA, HAGHL, BRIX1, MTHFD1, HEATR1, PPP1R14B,
COA4, RPUSD1, PDHA1, CCT8, NDUFAB1, MRPL3, SCARB1, CENPU, TIMM44, RBM10, PPA1, TOMM34, TMEM250, AFG2B, ECSIT, MRPL16, LYSMD2, YDJC, HSPD1, UQCRC2, THAP4, PDCD2L, DCUN1D5, TTYH2, FTSJ1,
JPH1, SMU1, CAMSAP1, CHAF1A, MCMBP, MRPL11, KCTD5, CDK2, RRS1, GMEB2, KANSL2, FARSB, GLS2, LONP1, PRIM1, AC004556.1, WRNIP1, PPID, EIF2S3, GTPBP3, SMG8, TTK, NCAPD2, EIF4H, HASPIN,
MTMR1, U2AF2, FAM120A, COX10, TIMELESS, PRPS1, RAN, SMARCD2, TNPO3, CUL1, THEM6, RPL18A, DSCC1, RNASEH2A, ISOC2, KNSTRN, MACROD1, SLC29A2, MRPL18, DARS2, PPFIA3, CHCHD10, ELK1, CRLF1, IMPDH2,
MAPK12, SLC25A5, SRSF2, DUSP9, SF3B3, CLNS1A, PYCR1, STK26, HAUS6, DHX9, MRPL58, SUPV3L1, TROAP, GRSF1, PPIL1, PRDM12, GCN1, ALDH1B1, NELFCD, MRPS27, AIFM1, NACA, NDUFV1, DDX12P, SLC7A1,
AMHR2, MTA2, BCCIP, CHERP, ABCD1, ANAPC1, DDX39A, WDR3, TOPBP1, ZW10, PIK3R4, REEP4, KIF20A, SLBP, MRPS34, PHB1, GPN3, EXOSC2, PSMD3, TNPO2, PLK1, SACK1D, GLE1, DDX54, COLGALT1
